nephrosclerosis
Drosophila melanogaster, Alliance of Genome Resources disease annotations

Hardening of the KIDNEY due to infiltration by fibrous connective tissue (FIBROSIS), usually caused by renovascular diseases or chronic HYPERTENSION. Nephrosclerosis leads to renal ISCHEMIA.

Identifier: DOID:11664
Synonyms: Nephroscleroses; renal sclerosis
Parent terms: is a renal hypertension; is a kidney disease
Evidence codes: IEA electronic annotation

Associated genes (9):
- Ance-3 (Ance-3): marker via orthology, IEA based on ACE (Hsa), ACE2 (Hsa)
- Octbeta2R (Octopamine beta2 receptor): implicated via orthology, IEA based on ADRB1 (Hsa)
- Octbeta3R (Octopamine beta3 receptor): implicated via orthology, IEA based on ADRB1 (Hsa)
- Ance-2 (Ance-2): marker via orthology, IEA based on ACE (Hsa)
- Ance-4 (Ance-4): marker via orthology, IEA based on ACE (Hsa)
- Ance (Angiotensin converting enzyme): implicated via orthology, IEA based on Ace (Rno) | marker via orthology, IEA based on ACE (Hsa)
- CG7560 (uncharacterized protein): implicated via orthology, IEA based on MTHFR (Hsa)
- Ance-5 (Ance-5): marker via orthology, IEA based on ACE (Hsa)
- Acer (Angiotensin-converting enzyme-related): implicated via orthology, IEA based on Ace (Rno) | marker via orthology, IEA based on ACE (Hsa), ACE2 (Hsa)
